protein farnesyltransferase complex (GO:0005965)
Mus musculus, miEAA, GO Annotations indirect mature

microRNAs (3):
mmu-miR-7b-5p mmu-miR-690 mmu-miR-335-3p
